# GSR

Organism: Homo sapiens
Source: miEAA, NPInter mature

microRNAs (2):
hsa-miR-183-3p, hsa-miR-744-3p
